Indoleamine 2,3-dioxygenase 2 (IDO2)
Therapeutic Target Database, patented-recorded target

Gene: IDO2
Synonyms: Indoleamine-pyrrole 2,3-dioxygenase-like protein 1; Indoleamine 2,3-dioxygenase-like protein 1; INDOL1; IDO-2
Class: Oxygenase
EC number: EC 1.13.11.-
Function: Involved in immune regulation. May not play a significant role in tryptophan-related tumoral resistance. Catalyzes the first and rate limiting step of the catabolism of the essential amino acid tryptophan along the kynurenine pathway.

Drugs by highest clinical status
Patented: 2,3-diamino-benzo[b]thiophene derivative 4 (inhibitor); PMID27172114-Compound-30 (inhibitor); 2,3-diamino-benzo[b]thiophene derivative 2 (inhibitor); 2,3-diamino-benzo[b]thiophene derivative 8 (inhibitor); 2,3-diamino-benzo[b]thiophene derivative 7 (inhibitor); 2,3-diamino-benzo[b]thiophene derivative 6 (inhibitor); 2,3-diamino-benzo[b]thiophene derivative 5 (inhibitor); 2,3-diamino-benzo[b]thiophene derivative 1 (inhibitor)
